Phenotype: short tail
Species: Mus musculus
Database: Mouse Genome Informatics, Mammalian Phenotype annotations of single-gene genotypes
Description: reduced length of tail compared to control
Identifier: MP:0000592
Synonyms: decreased tail length; reduced tail length; stubbed tail
Parent terms: is a abnormal tail length

Genes whose perturbation gives this phenotype (142):
- Adamtsl2 (ADAMTS-like 2): Adamtsl2<stb>/Adamtsl2<stb> PMID:5713631
- Axin1 (axin 1): Axin1<Fu>/Axin1<Fu> PMID:17246824; Axin1<Fu-ki>/Axin1<+>
- blnt: blnt/blnt
- Bmp5 (bone morphogenetic protein 5): Bmp5<se>/Bmp5<se> PMID:24539717
- Bmper (BMP-binding endothelial regulator): Bmper<tm1Ysas>/Bmper<tm1Ysas> PMID:17035289; Bmper<tm2Ysas>/Bmper<tm2Ysas> PMID:17035289; Bmper<tm1Emdr>/Bmper<tm1Emdr> PMID:18789316
- Cbs (cystathionine beta-synthase): Cbs<tm1Unc>/Cbs<tm1Unc> PMID:15622513
- Cdx2 (caudal type homeobox 2): Cdx2<tm1Fbe>/Cdx2<+> PMID:9052785
- Cep57 (centrosomal protein 57): Cep57<em1Jvd>/Cep57<em1Jvd> PMID:30035751
- Chuk (conserved helix-loop-helix ubiquitous kinase): Chuk<tm1Aki>/Chuk<tm1Aki> PMID:10195895
- Crpt: Crpt<1R>/Crpt<+>
- Csf1 (colony stimulating factor 1 (macrophage)): Csf1<op>/Csf1<op> PMID:1262696
- Cyld (CYLD lysine 63 deubiquitinase): Cyld<tm1.1Gmos>/Cyld<tm1.1Gmos> PMID:19412431
- Cyp26a1 (cytochrome P450, family 26, subfamily a, polypeptide 1): Cyp26a1<tm1Hmd>/Cyp26a1<tm1.1Hmd> PMID:11157777; Cyp26a1<tm1.1Ptk>/Cyp26a1<tm1.1Ptk> PMID:11157778
- Cyp51 (cytochrome P450, family 51): Cyp51<tm1.1Bfro>/Cyp51<tm1.1Bfro> PMID:21705796
- Dact1 (dishevelled-binding antagonist of beta-catenin 1): Dact1<tm1.1Bnrc>/Dact1<tm1.1Bnrc> PMID:19701191; Dact1<tm1.1Bnrc>/Dact1<tm1.1Bnrc> PMID:23696638; Dact1<tm1Yegc>/Dact1<tm1Yegc> PMID:20145239
- dft: dft/dft
- Dll1 (delta like canonical Notch ligand 1): Dll1<m594592Hubr>/Dll1<m594592Hubr> PMID:21559415
- Dll3 (delta like canonical Notch ligand 3): Dll3<pu>/Dll3<pu>; Dll3<tm1Rbe>/Dll3<tm1Rbe> PMID:11923214; Dll3<oma>/Dll3<oma> PMID:15153675; 1 more
- dm (diminutive): dm/dm
- Dot1l (DOT1 like histone lysine methyltransferase): Dot1l<tm1.1Tche>/Dot1l<tm1.1Tche> PMID:18787701
- Dsht: Dsht/Dsht<+>
- e9.58a: e9.58a/e9.58a PMID:15755804
- Epha2 (Eph receptor A2): Epha2<Gt(ROSABetageo)CN3Yiw>/Epha2<Gt(ROSABetageo)CN3Yiw> PMID:11287184
- Fgf3 (fibroblast growth factor 3): Fgf3<tm1Sng>/Fgf3<tm1Sng> PMID:14623822; Fgf3<tm1Mrc>/Fgf3<tm1Mrc> PMID:17855431; Fgf3<tm2Mrc>/Fgf3<tm2Mrc> PMID:8223243; 1 more
- Fgf9 (fibroblast growth factor 9): Fgf9<Eks>/Fgf9<Eks> PMID:12140681
- Fgfr1 (fibroblast growth factor receptor 1): Fgfr1<tm2.1Cxd>/Fgfr1<tm2.1Cxd> PMID:10942429
- Fgfr3 (fibroblast growth factor receptor 3): Fgfr3<tm1Cxd>/Fgfr3<tm1Cxd> PMID:9887329; Fgfr3<tm1Cxd>/Fgfr3<+> PMID:9887329; Fgfr3<tm3.1Cxd>/Fgfr3<tm3.1Cxd> PMID:10587515; 3 more
- Fras1 (Fraser extracellular matrix complex subunit 1): Fras1<rdf>/Fras1<rdf> PMID:26813283
- Fzd7 (frizzled class receptor 7): Fzd7<tm1.1Nat>/Fzd7<tm1.1Nat> PMID:23095888
- G3bp1 (G3BP stress granule assembly factor 1): G3bp1<tm1Tazi>/G3bp1<tm1Tazi> PMID:16166649
- Gdf11 (growth differentiation factor 11): Gdf11<tm1Sjl>/Gdf11<tm1Sjl> PMID:10391213
- Gena26: Gena26/Gena26<+>
- Gusb (glucuronidase, beta): Gusb<mps>/Gusb<mps>; Gusb<mps-2J>/Gusb<mps-2J> PMID:9774663; Gusb<mps>/Gusb<mps> PMID:2495302
- Gy (gyro deletion region): Gy/Y PMID:15029877; Gy/Gy<+> PMID:15029877
- Hes7 (hes family bHLH transcription factor 7): Hes7<tm1Kag>/Hes7<tm1Kag> PMID:11641270; Hes7<tm1.1Dihz>/Hes7<tm1.1Dihz> PMID:19956724; Hes7<tm2.1Dihz>/Hes7<tm2.1Dihz> PMID:22326607; 5 more
- Hfe (homeostatic iron regulator): Hfe<tm1.1Gfn>/Hfe<tm1.1Gfn> PMID:16491649
- Hi: Hi/Hi<+>; Hi/Hi
- Hk (hook): Hk/Hk<+>; Hk/Hk
- Igf2r (insulin-like growth factor 2 receptor): Igf2r<tm1.1Rlj>/Igf2r<+> PMID:12507915
- Ihh (Indian hedgehog): Ihh<tm1Amc>/Ihh<tm1Amc> PMID:10465785
- Irf6 (interferon regulatory factor 6): Irf6<tm1Mjd>/Irf6<tm1Mjd> PMID:17041603; Irf6<Gt(OST398253)Lex>/Irf6<Gt(OST398253)Lex> PMID:17041601
- Irs1 (insulin receptor substrate 1): Irs1<Sml>/Irs1<Sml> PMID:20032200
- Jdp2 (Jun dimerization protein 2): Jdp2<tm2Kkyo>/Jdp2<tm2Kkyo> PMID:20802531; Jdp2<tm1Kkyo>/Jdp2<tm1Kkyo> PMID:20802531
- Jsr (jumbled spine and ribs): Jsr/Jsr<+> PMID:10051313
- Knk: Knk/Knk<+> PMID:19877283
- Lepr (leptin receptor): Lepr<db-Pas>/Lepr<db-Pas> PMID:3882910; Lepr<db-Nokl>/Lepr<db-Nokl> PMID:34390703; Lepr<db>/Lepr<db> PMID:34390703; 1 more
- Lfng (LFNG O-fucosylpeptide 3-beta-N-acetylglucosaminyltransferase): Lfng<tm1Rjo>/Lfng<tm1Rjo> PMID:18234727; Lfng<m1Btlr>/Lfng<m1Btlr>; Lfng<tm1.2Egan>/Lfng<tm1.2Egan> PMID:19897741; 1 more
- Lmx1a (LIM homeobox transcription factor 1 alpha): Lmx1a<dr-2J>/Lmx1a<dr-2J>; Lmx1a<dr-kjmi>/Lmx1a<dr-kjmi> PMID:17019651; Lmx1a<dr-10J>/Lmx1a<dr-10J>; 5 more
- Lrp6 (low density lipoprotein receptor-related protein 6): Lrp6<rs>/Lrp6<rs> PMID:15469977; Lrp6<tm1.2Cjz>/Lrp6<tm1.2Cjz> PMID:19653321; Lrp6<tm1.2Cjz>/Lrp6<Gt(Ex187)Byg> PMID:19653321
- m2H: m2H/m2H PMID:19614604
- Map3k7 (mitogen-activated protein kinase kinase kinase 7): Map3k7<Gt(XB444)Byg>/Map3k7<Gt(XB444)Byg> PMID:16556914
- mea (meander tail): mea/mea PMID:608946; mea<J>/mea<J>; mea<2J>/mea<2J>
- Meox1 (mesenchyme homeobox 1): Meox1<squig>/Meox1<squig>
- Mesp2 (mesoderm posterior 2): Mesp2<tm13.1(cre/Esr1*)Ysa>/Mesp2<tm13.1(cre/Esr1*)Ysa> PMID:21098559
- Mthfr (methylenetetrahydrofolate reductase): Mthfr<tm1Rzn>/Mthfr<tm1Rzn> PMID:11181567
- Mut1048: Mut1048/Mut1048<+>
- Mut1170: Mut1170/Mut1170<+>
- Mut1264: Mut1264/Mut1264<+>
- Mut1397: Mut1397/Mut1397<+>
- Mut1454: Mut1454/Mut1454<+>
- Mut1556: Mut1556/Mut1556<+>
- Mut1602: Mut1602/Mut1602<+>
- Mut1679: Mut1679/Mut1679<+>
- Mut1681: Mut1681/Mut1681<+>
- Mut549: Mut549/Mut549<+>
- Mv (malformed vertebrae): Mv/Mv PMID:1180391
- Myc (Myc proto-oncogene, bHLH transcription factor): Myc<tm1Atp>/Myc<+> PMID:11742404
- Mysm1 (myb-like, SWIRM and MPN domains 1): Mysm1<tm1a(KOMP)Wtsi>/Mysm1<tm1a(KOMP)Wtsi> PMID:25340873
- Ndfip1 (Nedd4 family interacting protein 1): Ndfip1<Gt(RRD002)Byg>/Ndfip1<Gt(RRD002)Byg> PMID:17137798
- Nkx3-2 (NK3 homeobox 2): Nkx3-2<tm1.1Tlu>/Nkx3-2<tm1.1Tlu> PMID:10572046; Nkx3-2<tm1Bobh>/Nkx3-2<tm1Bobh> PMID:10449756; Nkx3-2<tm1Tlu>/Nkx3-2<tm1Tlu> PMID:10572046
- Noto (notochord homeobox): Noto<tc>/Noto<tc>; Noto<tc>/Noto<tc> PMID:13837681; Noto<tc>/Noto<tc> PMID:15231714; 4 more
- Nppc (natriuretic peptide type C): Nppc<lbab>/Nppc<lbab>
- Npr2 (natriuretic peptide receptor 2): Npr2<cn>/Npr2<cn> PMID:5713631; Npr2<slw>/Npr2<slw> PMID:17728275; Npr2<cn-3J>/Npr2<cn-3J>
- Nsdhl (NAD(P) dependent steroid dehydrogenase-like): Nsdhl<Bpa-1H>/Nsdhl<+> PMID:6682087
- ocd (osteochondrodystrophy): ocd/ocd PMID:2013688
- Pappa2 (pappalysin 2): Pappa2<tm1.1Jkcs>/Pappa2<tm1.1Jkcs> PMID:23457539
- Papss2 (3'-phosphoadenosine 5'-phosphosulfate synthase 2): Papss2<bm>/Papss2<bm> PMID:5713631
- Pard3 (par-3 family cell polarity regulator): Pard3<tm1.1Shoh>/Pard3<tm1.1Shoh> PMID:16510507
- Pax1 (paired box 1): Pax1<un>/Pax1<un> PMID:24538930; Pax1<Un-s>/Pax1<Un-s> PMID:9671740; Pax1<tm2.1Tlu>/Pax1<tm2.1Tlu> PMID:23377878; 1 more
- Phex (phosphate regulating endopeptidase homolog, X-linked): Phex<Hyp-2J>/Y PMID:15029877; Phex<Hyp-2J>/Phex<+> PMID:15029877; Phex<Hyp-Duk>/Y PMID:15029877; 5 more
- Pofut1 (protein O-fucosyltransferase 1): Pofut1<cax>/Pofut1<cax> PMID:19161597
- Pole3 (polymerase (DNA directed), epsilon 3 (p17 subunit)): Pole3<tm1(KOMP)Vlcg>/Pole3<tm1(KOMP)Vlcg> PMID:32553171
- Por (cytochrome p450 oxidoreductase): Por<tm1Cbk>/Por<tm1Cbk> PMID:11742006
- Porcn (porcupine O-acyltransferase): Porcn<tm1.2Lcm>/Porcn<tm1.2Lcm> PMID:25451153
- pr (porcine tail): pr/pr
- Prickle1 (prickle planar cell polarity protein 1): Prickle1<tm1.2Asw>/Prickle1<tm1.2Asw> PMID:25190059
- Prkar1a (protein kinase, cAMP dependent regulatory, type I, alpha): Prkar1a<tm1.1Geno>/Prkar1a<+> PMID:27589370
- Psen1 (presenilin 1): Psen1<tm1Bdes>/Psen1<tm1Bdes> PMID:9450754; Psen1<tm1Hko>/Psen1<tm1Hko> PMID:12834865; Psen1<tm1Pcw>/Psen1<tm1Pcw> PMID:9153393; 8 more
- Pst: Pst/Pst<+>
- Pt (pintail): Pt/Pt<+>; Pt/Pt
- Ptch1 (patched 1): Ptch1<mes>/Ptch1<mes>
- Rgsc431: Rgsc431/Rgsc431<+>
- rh (rachiterata): rh/rh PMID:4837306
- Ripk4 (receptor-interacting serine-threonine kinase 4): Ripk4<tm1Pmh>/Ripk4<tm1Pmh> PMID:12194825
- Ripply2 (ripply transcriptional repressor 2): Ripply2<tm1.1Ysa>/Ripply2<tm1.1Ysa> PMID:17360776; Ripply2<tm1Asas>/Ripply2<tm1Asas> PMID:17531978
- Ror2 (receptor tyrosine kinase-like orphan receptor 2): Ror2<tm1Gdy>/Ror2<tm1Gdy> PMID:10700181; Ror2<tm1Ymi>/Ror2<tm1Ymi> PMID:14745966; Ror2<Tn(pb-ZG-s)1.1Mrc>/Ror2<Tn(pb-ZG-s)1.1Mrc> PMID:17572674
- Rpl24 (ribosomal protein L24): Rpl24<Bst>/Rpl24<+>
- Rpl31 (ribosomal protein L31): Rpl31<Dts>/Rpl31<+>; Rpl31<Dts-2J>/Rpl31<+>
- Rpl38 (ribosomal protein L38): Rpl38<Rbt>/Rpl38<+> PMID:8995757; Rpl38<Ts>/Rpl38<+> PMID:14779008; Rpl38<Ts>/Rpl38<+> PMID:9615218; 2 more
- Rplp1 (ribosomal protein lateral stalk subunit P1): Rplp1<tm1.1Melt>/Rplp1<tm1.2Melt> PMID:24959908
- sb (stub): sb/sb
- scb (scabby): scb/scb
- Scs: Scs/Scs; Scs/+
- Scube3 (signal peptide, CUB domain, EGF-like 3): Scube3<m1Mhda>/Scube3<m1Mhda> PMID:27815347
- Selenop (selenoprotein P): Selenop<tm1Kohr>/Selenop<tm1Kohr> PMID:12521380
- Sestd1 (SEC14 and spectrin domains 1): Sestd1<tm1.1Bnrc>/Sestd1<tm1.1Bnrc> PMID:23696638
- Sfn (stratifin): Sfn<Er>/Sfn<Er> PMID:16239341; Sfn<Er>/Sfn<Er> PMID:6746880
- skax1: skax1/skax1 PMID:12955145
- Skax13: Skax13/Skax13<+>
- skax30: skax30/skax30
- Slc13a1 (solute carrier family 13 (sodium/sulfate symporters), member 1): Slc13a1<tm1Mark>/Slc13a1<tm1Mark> PMID:14578452
- smc (spondylo-metaphyseal chondrodysplasia): smc/smc
- Ssbp3 (single-stranded DNA binding protein 3): Ssbp3<Tg(SOD1)1Hssk>/Ssbp3<Tg(SOD1)1Hssk> PMID:15857913
- st (shaker-short): st/st PMID:16577598
- T (brachyury, T-box transcription factor T): T/T; T<Wis>/T<+> PMID:8293872; T<40H>/T<+> PMID:15384171; 18 more
- t (t-complex): t<w71Jr1>/t<w71Jr1> PMID:2759427; t<w71Jr1>/t<w71> PMID:2759427; t<AE5>/t<AE5> PMID:1003081; 1 more
- T2 (brachyury 2): T2<Tg(H2K)1Art>/T2<+> PMID:7589801
- Tacc3 (transforming, acidic coiled-coil containing protein 3): Tacc3<tm1Tno>/Tacc3<tm1Tno> PMID:17359303
- Tbx6 (T-box 6): Tbx6<rv>/Tbx6<rv> PMID:4073528
- Tcf15 (transcription factor 15): Tcf15<tm1Eno>/Tcf15<tm1Eno> PMID:8955271
- tch (tich): tch/tch PMID:2040451
- Tfpi (tissue factor pathway inhibitor): Tfpi<tm1Gjb>/Tfpi<tm1Gjb> PMID:9819035
- Thra (thyroid hormone receptor alpha): Thra<tm2Jas>/Thra<tm2Jas> PMID:17327419
- Thrb (thyroid hormone receptor beta): Thrb<tm1Olc>/Thrb<tm1Olc> PMID:17327419
- Tht (thick tail): Tht/Tht<+> PMID:7672577
- tk (tail-kinks): tk/tk
- Tl (brachyury-like): Tl/Tl<+>
- Tl5: Tl5/Tl5<+>
- Tmgc15: Tmgc15/Tmgc15; Tmgc15/Tmgc15<+>
- Tmgc16: Tmgc16/Tmgc16; Tmgc16/Tmgc16<+>
- Trip13 (thyroid hormone receptor interactor 13): Trip13<Gt(RRB047)Byg>/Trip13<Gt(RRB047)Byg> PMID:17696610
- Tsv (variable short tail): Tsv/Tsv; Tsv/Tsv<+>
- Twsg1 (twisted gastrulation BMP signaling modulator 1): Twsg1<tm1Emdr>/Twsg1<tm1Emdr> PMID:14681194; Twsg1<tm1Ecan>/Twsg1<tm1Ecan> PMID:16934545; Twsg1<tm1.1Mboc>/Twsg1<tm1.1Mboc> PMID:15013800
- Tz: Tz/Tz<+>
- ur (urogenital): ur/ur
- Vangl2 (VANGL planar cell polarity 2): Vangl2<Lp>/Vangl2<+> PMID:20562861; Vangl2<Lp-2J>/Vangl2<Lp-2J>; Vangl2<Lp-2J>/Vangl2<+>
- Vtl: Vtl/Vtl<+> PMID:15384171
- Vtl2: Vtl2/Vtl2<+> PMID:15384171
- Wnt5a (WNT family member 5A): Wnt5a<tm1Amc>/Wnt5a<tm1Amc> PMID:19577771
- Xrcc2 (X-ray repair complementing 2): Xrcc2<tm1Jtk>/Xrcc2<tm1Jtk> PMID:11118202
- Zbtb16 (zinc finger and BTB domain containing 16): Zbtb16<tm1Ppp>/Zbtb16<tm1Ppp> PMID:10835630
- Zic3 (zinc finger protein of the cerebellum 3): Zic3<Bn>/Zic3<+> PMID:10861288; Zic3<Bn>/Zic3<Bn> PMID:10861288
